Organism: Drosophila melanogaster
Source: Alliance of Genome Resources disease annotations
Evidence codes: IEA electronic annotation

Associated genes (2):
- NLaz (Neural Lazarillo): marker via orthology, IEA based on Apod (Rno)
- Pde11 (Phosphodiesterase 11): implicated via orthology, IEA based on Pde5a (Rno)

Disease: vasculogenic impotence
An impotence that is characterized by an inability to achieve and maintain an erection due to defects in the arterial blood flow to the penis or a defect in venous occlusive function allowing blood drainage from the erectile tissue.
Identifier: DOID:4762
Synonyms: arteriogenic impotence; Penile Venous Leakage; venogenic impotence
Parent terms: is a impotence
